Set: 15674361-SuppTable2
Species: Homo sapiens
Database: Harmonizome dataset GeneSigDB Published Gene Signatures
Study: PMID:15674361
Link: http://genesigdb.org/genesigdb/signaturedetail.jsp?signatureId=15674361-SuppTable2
Set type: PubMedID
Association: gene-PubMedID associations by PubMedID of publication reporting gene signature
Measurement: association by data aggregation

Genes (19):
ABR, CD164, CD83, CHST12, CLIP2, CLIP3, DHRS3, GNAI1, KLF2, MN1, MYH11, PROM1, RBPMS, RUNX3, SGK1, SLC2A14, SPRY1, ST18, TPSAB1
